neurodevelopmental disorder with spasticity, cataracts, and cerebellar hypoplasia
Homo sapiens, GenCC gene-disease validity submissions

Identifier: MONDO:0859137

Genes (1):
- MED27 (mediator complex subunit 27): definitive (autosomal recessive, ClinGen) PMID:16582438 PMID:29165669; strong (autosomal recessive, Labcorp Genetics (formerly Invitae)) PMID:33443317; strong (autosomal recessive, G2P) PMID:33443317 PMID:37517035; strong (autosomal recessive, PanelApp Australia) PMID:33443317; 1 more
